Relations of Homo sapiens RNPEPL1 in curated interaction databases, through Pathway Commons

RNPEPL1 interacts with DKK4 (IntAct/BioGRID) [PMID 28514442, 33961781]; HNF4A (BIND) [PMID 14988562]; POM121L1P (BioGRID) [PMID 33961781]; RIN3 (IntAct/BioGRID) [PMID 32552912]; TMCC3 (BioGRID) [PMID 33961781]; TOP3B (BioGRID) [PMID 35748872]; TRIM25 (BioGRID) [PMID 29117863]; VDAC1 (IntAct/BioGRID) [PMID 30021884]; XAGE3 (IntAct/BioGRID) [PMID 28514442, 33961781].